Gene list: DYNLT3
Species: Homo sapiens
Database: Harmonizome dataset Pathway Commons Protein-Protein Interactions
Description: dynein, light chain, Tctex-type 3. This gene encodes a member of a subclass of dynein light chains. The encoded protein homodimerizes and forms the light chain component of the cytoplasmic dynein motor protein complex. This protein may be important for binding dynein to specific cargos including the spindle checkpoint protein BUB3. This protein may also function independently of dynein as a transcriptional modulator. Pseudogenes of this gene are found on chromosomes 2 and 20.[provided by RefSeq, Mar 2010] (NCBI Entrez Gene Database, 6990)
Link: http://www.ncbi.nlm.nih.gov/gene/6990
Set type: interacting protein
Association: protein-protein associations from low-throughput or high-throughput protein-protein interaction data
Measurement: association by data aggregation

Genes (16):
- BUB3 (BUB3 mitotic checkpoint protein)
- CD5 (CD5 molecule)
- DCTN3 (dynactin subunit 3)
- DYNC1H1 (dynein cytoplasmic 1 heavy chain 1)
- DYNC1I1 (dynein cytoplasmic 1 intermediate chain 1)
- DYNC1I2 (dynein cytoplasmic 1 intermediate chain 2)
- DYNC1LI1 (dynein cytoplasmic 1 light intermediate chain 1)
- DYNC1LI2 (dynein cytoplasmic 1 light intermediate chain 2)
- EZH2 (enhancer of zeste 2 polycomb repressive complex 2 subunit)
- PVR (PVR cell adhesion molecule)
- RPS16 (ribosomal protein S16)
- RPS29 (ribosomal protein S29)
- RPS3 (ribosomal protein S3)
- SERBP1 (SERPINE1 mRNA binding protein 1)
- TESC (tescalcin)
- VDAC1 (voltage dependent anion channel 1)
